Phenotype: increased protein degradation
Species: Schizosaccharomyces pombe
Database: PomBase single-locus phenotype annotations
Description: A cellular process phenotype in which the occurrence of protein degradation is increased.
Identifier: FYPO:0002276
Synonyms: increased protein breakdown; increased protein catabolic process; increased protein catabolism
Parent terms: is a abnormal protein degradation
Child terms with annotated genes: increased protein degradation during vegetative growth (14); increased protein degradation during nitrogen starvation (3)

Genes whose perturbation gives this phenotype (2):
- tbf1 (DNA-binding factor Trf1): tbf1-V148R (amino_acid_mutation, Not assayed or wild type, gel electrophoresis) PMID:38677290; tbf1-L101R (amino_acid_mutation, Not assayed or wild type, gel electrophoresis) PMID:38677290; tbf1-V141R (amino_acid_mutation, Not assayed or wild type, gel electrophoresis) PMID:38677290; 1 more
- myo2 (myosin II heavy chain myo2): myo2-E1 (amino_acid_mutation, Not assayed or wild type, microscopy) PMID:24244528

Further genes annotated to more specific terms (17):
asf1 cam1 cdc42 cox18 hsk1 mga2 par1 pyp2 sdj1 spc7 srk1 sty1 swi1 tor1 tra1 tti2 vps5
